# swollen pear-shaped vegetative cell

Organism: Schizosaccharomyces pombe
Source: PomBase single-locus phenotype annotations

A cell morphology phenotype in which a cell is shaped in the form of a pear, and has a larger volume than normal, in the vegetative growth phase of the life cycle. One end is rounded, while the other resembles an end of a normal rod-shaped cell. The normally shaped end has the same diameter as a wild-type cell.

Genes whose perturbation gives this phenotype (7):
- bgs1 (primary septum and spore wall linear 1,3-beta-glucan synthase catalytic subunit Bgs1): bgs1-191 (amino_acid_mutation, Not assayed or wild type, microscopy) PMID:10545452
- ras1 (GTPase Ras1): ras1delta (deletion, microscopy) PMID:36650056
- anp1 (mannan polymerase I complex subunit Anp1): anp1delta (deletion, microscopy) PMID:32650974
- och1 (Golgi alpha-1,6-mannosyltransferase Och1): och1delta (deletion, Substance quantification) PMID:19202278
- mnn9 (mannan polymerase complex subunit Mnn9): mnn9delta (deletion, microscopy) PMID:32650974
- kin1 (MARK/PAR-1 kinase Kin1): kin1delta (deletion, microscopy) PMID:14596912; kin1delta (deletion, microscopy) PMID:29249658; kin1(16A) (amino_acid_mutation, Not assayed or wild type, microscopy) PMID:29249658; 1 more
- gms1 (Golgi UDP-galactose transmembrane transporter Gms1): gms1delta (deletion, Substance quantification) PMID:19202278

Identifier: FYPO:0003710
Synonyms: swollen ice cream cone-shaped cell during vegetative growth; swollen pear-shaped cell during vegetative growth
Parent terms: is a pear-shaped vegetative cell; is a elongated vegetative cell
